Gene list: PMC5007654-srep32566-s2.xls-DISEASE GENE-XBP2 XBP1
Species: Homo sapiens
Database: Enrichr library Rummagene transcription factors
Study: PMC5007654
Set type: gene sets mined from supplementary tables of open-access papers
Resource: https://rummagene.com/

Genes (65):
ABCG5, AP1S3, ARHGAP45, ASCL1, CATSPER3, CCR5, CDKN2A, CEP43, CEP89, CNNM2, CNTLN, COL4A1, CTLA4, DDR1, DLG4, DNMT3B, EFNA1, FAM13A, FIG4, GCKR, HLA-DQA1, HLA-DQA2, HNF1A, IL10, INPP5E,
ITIH4, ITPK1, KITLG, LGR6, LIPC, LRP8, LTBP2, MINPP1, MRPL33, MYO9B, NPSR1, OLR1, ORMDL3, PACS1, PDX1, PIK3CG, PKLR, PLRG1, PPP1R3B, PRKN, RAB3GAP1, RAB3IL1, RASA1, RASGRP3, SACK1B,
SCN3B, SKOR1, SMARCB1, SP3, SRPX2, TERT, TMX2, TP63, TRIOBP, TSHR, TTC6, TYMP, WDR36, WWOX, ZBTB10
